Organism: Homo sapiens
Source: Enrichr library Azimuth 2023
Set type: marker genes of a cell type
Resource: https://azimuth.hubmapconsortium.org/

Genes (9):
CD2 GBP2 GBP5 IL6R MAN1C1 PBXIP1 PLA2G2C S100A4 TNFRSF25

Gene list: Tonsil-L2-T-Eff-Mem
